GO term: sprouting angiogenesis
Species: Danio rerio
Database: Gene Ontology annotations
Description: The extension of new blood vessels from existing vessels into avascular tissues, this process includes the specialization of endothelial cells into leading tip and stalk cells, proliferation and migration of the endothelial cells and cell adhesion resulting in angiogenic sprout fusion or lumen formation.
Identifier: GO:0002040
Parent terms: is a angiogenesis
Child terms with annotated genes: cell migration involved in sprouting angiogenesis (5); blood vessel endothelial cell proliferation involved in sprouting angiogenesis (3); angiogenic sprout fusion (2)
Aspect: biological process
Evidence codes: IBA biological aspect of ancestor; IEA electronic annotation; IGI genetic interaction; IMP mutant phenotype; ISS sequence or structural similarity

Genes annotated directly (64):
- abca1a (ATP binding cassette subfamily A member 1a): acts upstream of or within, IGI with ZFIN:ZDB-MRPHLNO-130813-6, ZFIN:ZDB-MRPHLNO-130813-7 PMID:23719382
- akr1a1a (aldo-keto reductase family 1, member A1a (aldehyde reductase)): acts upstream of or within, IMP PMID:34278746
- ano6 (anoctamin 6): acts upstream of or within, IMP PMID:25384978
- apela (apelin receptor early endogenous ligand): acts upstream of or within, IGI with ZFIN:ZDB-GENO-151105-15 PMID:32955436
- apln (apelin): acts upstream of or within, IGI with ZFIN:ZDB-GENO-151105-15 PMID:32955436
- aplnra (apelin receptor a): acts upstream of or within, IGI with ZFIN:ZDB-GENO-220906-5 PMID:32955436 | involved in, IEA
- aplnrb (apelin receptor b): acts upstream of or within, IGI with ZFIN:ZDB-GENO-220906-5 PMID:32955436 | involved in, IEA
- arhgef9b (Cdc42 guanine nucleotide exchange factor 9b): acts upstream of or within, IGI with fmnl3 PMID:25584797; IGI with bmpr2a, bmpr2b PMID:25584797; IMP PMID:25584797
- bmpr2a (bone morphogenetic protein receptor type 2a): acts upstream of or within, IGI with fmnl3, bmpr2b PMID:25584797; IGI with arhgef9b, bmpr2b PMID:25584797; IGI with bmpr2b PMID:25584797
- camsap2b (calmodulin regulated spectrin associated protein family member 2b): acts upstream of or within, IMP PMID:29547120
- ccbe1 (collagen and calcium binding EGF domains 1): acts upstream of or within, IMP PMID:19287381; IGI with ZFIN:ZDB-MRPHLNO-090507-1, ZFIN:ZDB-MRPHLNO-121116-1, ZFIN:ZDB-MRPHLNO-121116-2 PMID:24069224; IGI with ZFIN:ZDB-GENO-141013-2 PMID:24523457 | involved in, IMP PMID:19287381
- cd93 (CD93 molecule): acts upstream of or within, IGI with ZFIN:ZDB-GENO-200824-1 PMID:30953479; IMP PMID:31533925
- cdh5 (cadherin 5): acts upstream of or within, IMP PMID:19345098; IMP PMID:25373898
- ciao3 (cytosolic iron-sulfur assembly component 3): acts upstream of or within, IMP PMID:27835862
- cxxc5a (CXXC finger protein 5a): acts upstream of or within, IMP PMID:24136587
- e2f7 (E2F transcription factor 7): acts upstream of or within, IGI with ZFIN:ZDB-MRPHLNO-050513-12, ZFIN:ZDB-MRPHLNO-121116-1, ZFIN:ZDB-MRPHLNO-121116-2 PMID:22903062; IGI with ZFIN:ZDB-MRPHLNO-121116-1, ZFIN:ZDB-MRPHLNO-121116-2 PMID:22903062; IGI with ZFIN:ZDB-MRPHLNO-090507-1, ZFIN:ZDB-MRPHLNO-121116-1, ZFIN:ZDB-MRPHLNO-121116-2 PMID:24069224; IGI with ZFIN:ZDB-MRPHLNO-100205-5, ZFIN:ZDB-MRPHLNO-121116-1, ZFIN:ZDB-MRPHLNO-121116-2 PMID:24069224; 1 more | involved in, IMP PMID:22903062; IEA
- e2f8 (E2F transcription factor 8): acts upstream of or within, IGI with ZFIN:ZDB-MRPHLNO-050513-12, ZFIN:ZDB-MRPHLNO-121116-1, ZFIN:ZDB-MRPHLNO-121116-2 PMID:22903062; IGI with ZFIN:ZDB-MRPHLNO-121116-1, ZFIN:ZDB-MRPHLNO-121116-2 PMID:22903062; IGI with ZFIN:ZDB-MRPHLNO-090507-1, ZFIN:ZDB-MRPHLNO-121116-1, ZFIN:ZDB-MRPHLNO-121116-2 PMID:24069224; IGI with ZFIN:ZDB-MRPHLNO-100205-5, ZFIN:ZDB-MRPHLNO-121116-1, ZFIN:ZDB-MRPHLNO-121116-2 PMID:24069224; 1 more | involved in, IMP PMID:22903062; IEA
- eif3i (eukaryotic translation initiation factor 3, subunit I): acts upstream of or within, IMP PMID:25147179
- fbxw11a (F-box and WD repeat domain containing 11a): acts upstream of or within, IGI with ZFIN:ZDB-MRPHLNO-120725-4, ZFIN:ZDB-MRPHLNO-120725-5 PMID:22711876; IGI with ZFIN:ZDB-MRPHLNO-120725-6, ZFIN:ZDB-MRPHLNO-120725-7 PMID:22711876 | involved in, IEA
- fbxw11b (F-box and WD repeat domain containing 11b): acts upstream of or within, IGI with ZFIN:ZDB-MRPHLNO-120725-4, ZFIN:ZDB-MRPHLNO-120725-5 PMID:22711876; IGI with ZFIN:ZDB-MRPHLNO-120725-6, ZFIN:ZDB-MRPHLNO-120725-7 PMID:22711876 | involved in, IEA
- flt4 (fms related receptor tyrosine kinase 4): involved in, IBA
- fmnl3 (formin like 3): acts upstream of or within, IGI with arhgef9b PMID:25584797; IGI with bmpr2a, bmpr2b PMID:25584797; IMP PMID:25584797
- foxf1 (forkhead box F1): acts upstream of or within, IMP PMID:29963552
- gng2 (G protein subunit gamma 2): acts upstream of or within, IGI with vegfaa, ZFIN:ZDB-MRPHLNO-060802-1 PMID:16537812; IGI with ZFIN:ZDB-MRPHLNO-050513-12, ZFIN:ZDB-MRPHLNO-060802-1 PMID:16537812; IMP PMID:16537812
- hapln1b (hyaluronan and proteoglycan link protein 1b): acts upstream of or within, IMP PMID:19308258
- hars (histidyl-tRNA synthetase): acts upstream of or within, IMP PMID:29744287
- hhex (hematopoietically expressed homeobox): acts upstream of or within, IMP PMID:30006544
- hlx1 (H2.0 like homeo box 1): acts upstream of or within, IMP PMID:22921365
- hspa12b (heat shock protein family A (Hsp70) member 12B): acts upstream of or within, IMP PMID:16968741
- igfbp2b (insulin like growth factor binding protein 2b): acts upstream of or within, IGI with ZFIN:ZDB-MRPHLNO-141211-6 PMID:34547256; IGI with ZFIN:ZDB-MRPHLNO-230703-1 PMID:34547256
- igfbp7 (insulin like growth factor binding protein 7): acts upstream of or within, IGI with ZFIN:ZDB-MRPHLNO-050513-12, ZFIN:ZDB-MRPHLNO-110610-1 PMID:19542015
- insra (insulin receptor a): acts upstream of or within, IMP PMID:34278746
- jmjd6 (jumonji domain containing 6, arginine demethylase and lysine hydroxylase): involved in, ISS
- kdrl (kinase insert domain receptor like): acts upstream of or within, IGI with ZFIN:ZDB-GENO-130719-5 PMID:23462469
- ldb2a (LIM domain binding 2a): acts upstream of or within, IMP PMID:28946938
- lgals2b (galectin 2b): acts upstream of or within, IGI with ZFIN:ZDB-MRPHLNO-061122-2, ZFIN:ZDB-MRPHLNO-061122-5 PMID:17043243; IGI with ZFIN:ZDB-MRPHLNO-061122-3, ZFIN:ZDB-MRPHLNO-061122-4 PMID:17043243
- lmln (leishmanolysin like peptidase): acts upstream of or within, IMP PMID:23422038
- loxl2a (lysyl oxidase like 2a): acts upstream of or within, IMP PMID:21835952 | involved in, IMP PMID:21835952; IBA
- loxl2b (lysyl oxidase like 2b): involved in, ISS; IBA
- mib1 (MIB E3 ubiquitin protein ligase 1): acts upstream of or within, IGI with ZFIN:ZDB-MRPHLNO-051121-1, ZFIN:ZDB-MRPHLNO-140108-1, ZFIN:ZDB-MRPHLNO-170302-2 PMID:26825552
- nrarpa (NOTCH regulated ankyrin repeat protein a): acts upstream of or within, IGI with ZFIN:ZDB-MRPHLNO-060214-3, ZFIN:ZDB-MRPHLNO-060214-4 PMID:19154719; IMP PMID:19154719
- nrarpb (NOTCH regulated ankyrin repeat protein b): acts upstream of or within, IGI with ZFIN:ZDB-MRPHLNO-060214-3, ZFIN:ZDB-MRPHLNO-060214-4 PMID:19154719; IMP PMID:19154719
- nrp1a (neuropilin 1a): involved in, IBA
- nus1 (NUS1 dehydrodolichyl diphosphate synthase subunit): acts upstream of or within, IMP PMID:20813898
- pkma (pyruvate kinase M1/2a): involved in, IGI with ZFIN:ZDB-GENO-210226-4 PMID:30301887
- pkmb (pyruvate kinase M1/2b): involved in, IGI with ZFIN:ZDB-GENO-210226-4 PMID:30301887
- reck (reversion-inducing-cysteine-rich protein with kazal motifs): acts upstream of or within, IMP PMID:26051822 | involved in, IBA
- rnf213a (ring finger protein 213a): acts upstream of or within, IMP PMID:21799892; IMP PMID:27125596 | involved in, IBA
- rspo3 (R-spondin 3): involved in, ISS
- s1pr1 (sphingosine-1-phosphate receptor 1): acts upstream of or within, IMP PMID:22951644
- scube1 (signal peptide, CUB domain, EGF-like 1): acts upstream of or within, IGI with ZFIN:ZDB-GENO-230420-10 PMID:33788916; IGI with ZFIN:ZDB-GENO-230420-4 PMID:33788916; IMP PMID:33788916
- scube2 (signal peptide, CUB domain, EGF-like 2): acts upstream of or within, IGI with ZFIN:ZDB-GENO-230420-10 PMID:33788916; IGI with ZFIN:ZDB-GENO-230420-4 PMID:33788916; IMP PMID:33788916
- sdf4 (stromal cell derived factor 4): acts upstream of or within, IMP PMID:25384978
- sema3e (sema domain, immunoglobulin domain (Ig), short basic domain, secreted, (semaphorin) 3E): acts upstream of or within, IMP PMID:19422817
- slc2a1b (solute carrier family 2 member 1b): acts upstream of or within, IMP PMID:25384978
- tgfbr3 (transforming growth factor, beta receptor III): acts upstream of or within, IMP PMID:26174808
- thsd7aa (thrombospondin, type I, domain containing 7Aa): acts upstream of or within, IMP PMID:27484901
- tnfrsf19 (tumor necrosis factor receptor superfamily, member 19): acts upstream of or within, IGI with ZFIN:ZDB-MRPHLNO-120302-1, ZFIN:ZDB-MRPHLNO-120302-4 PMID:22340501; IMP PMID:22340501
- tnfrsf21 (tumor necrosis factor receptor superfamily, member 21): acts upstream of or within, IGI with ZFIN:ZDB-MRPHLNO-120302-1, ZFIN:ZDB-MRPHLNO-120302-4 PMID:22340501; IMP PMID:22340501
- trim33l (tripartite motif containing 33, like): acts upstream of or within, IMP PMID:32918765
- vegfaa (vascular endothelial growth factor Aa): acts upstream of or within, IMP PMID:11861480; IGI with ZFIN:ZDB-MRPHLNO-050513-12, ZFIN:ZDB-MRPHLNO-060802-1 PMID:16537812; IGI with ZFIN:ZDB-MRPHLNO-060802-1 PMID:16537812; IGI with ZFIN:ZDB-MRPHLNO-050513-12, ZFIN:ZDB-MRPHLNO-110610-1 PMID:19542015; 7 more | involved in, IBA
- vegfab (vascular endothelial growth factor Ab): acts upstream of or within, IGI with ZFIN:ZDB-MRPHLNO-080516-7, ZFIN:ZDB-MRPHLNO-120719-2 PMID:22516065; IGI with ZFIN:ZDB-MRPHLNO-080516-7, ZFIN:ZDB-MRPHLNO-120719-4 PMID:22516065
- wars2 (tryptophanyl tRNA synthetase 2, mitochondrial): acts upstream of or within, IMP PMID:27389904
- yjefn3 (YjeF N-terminal domain containing 3): acts upstream of or within, IMP PMID:23719382

Further genes annotated to more specific terms (6):
sirt1, efnb2a, arfgef2, srfa, esama, fn1a
